# regulation of carbohydrate catabolic process

Organism: Escherichia coli K-12
Source: Gene Ontology annotations
Aspect: biological process
Evidence codes: IDA direct assay; IEA electronic annotation; IMP mutant phenotype

Any process that modulates the frequency, rate, or extent of the chemical reactions and pathways resulting in the breakdown of carbohydrates.

Genes annotated directly (4):
- bglJ (DNA-binding transcriptional regulator BglJ): involved in, IDA PMID:20952573
- frsA (fermentation-respiration switch protein): acts upstream of or within, IMP PMID:15169777
- murR (DNA-binding transcriptional dual regulator MurR): involved in, IEA
- rcsB (DNA-binding transcriptional activator RcsB): involved in, IDA PMID:20952573

Complexes and other annotated entities (1):
- bglJ-rcsB DNA-binding transcription factor complex: involved in, IDA PMID:20952573

Further genes annotated to more specific terms (2):
fucR, ptsH

Identifier: GO:0043470
Parent terms: is a regulation of carbohydrate metabolic process; is a regulation of catabolic process
Regulates: regulates carbohydrate catabolic process
Child terms with annotated genes: regulation of glycogen catabolic process (1); regulation of L-fucose catabolic process (1)
